Gene set: PMC7687904-41598 2020 75770 MOESM1 ESM.xlsx-SP2-Gene SP2
Species: Homo sapiens
Database: Enrichr library Rummagene transcription factors
Study: PMC7687904
Set type: gene sets mined from supplementary tables of open-access papers
Resource: https://rummagene.com/

Genes (221):
ABHD12, ACCS, AGA, AGAP1, AHI1, ALDH8A1, AMACR, AMH, ANAPC13, ARHGEF19, ARL16, ARSA, ASNSD1, ATAD3A, ATAD3B, ATAD3C, ATG10, ATP23, ATP5MC2, BORCS7, CALHM6, CAMLG, CCDC32, CCDC82, CCZ1,
CCZ1B, CD151, CDK11A, CDK11B, CEP192, CGGBP1, CHURC1, CIB2, CKAP2, CLHC1, COQ5, CPNE1, CPSF1, CRIPT, CWF19L1, DDX11, DDX11L8, DDX12P, DNAJC15, DRAM2, DRC8, DSCC1, DUS3L, EEF1AKMT3, EFHB,
EIF2A, EIF2B2, EIF5A, EIF5AL1, ELAC2, ENGASE, EXOSC6, FAHD1, FLCN, FLYWCH1, FOXRED1, FTSJ3, GBP1, GBP2, GBP3, GCDH, GEMIN7, GET1, GFM1, GLIPR1L2, GNG10, GNMT, GPR108, GPR35, GRHPR,
GSTM1, GSTM3, GSTM5, GTF2A1L, GTF2H2, GTF2H2C, GTF2H2C_2, HAUS4, HBS1L, HIBCH, HSD17B12, HYAL3, ICOSLG, IFI27, IFI27L1, IFI27L2, IFT38, IP6K2, ITGB3BP, ITPA, KNOP1, KNSTRN, KYAT3, LARS2, LDAH,
LDHC, LIG3, LIPT1, LPIN1, LRRC23, LRRC61, LSG1, LTBR, MAN2B2, MAN2C1, MAPDA, MASTL, MCM4, METTL18, METTL26, METTL27, MGRN1, MOSPD2, MPPE1, MRE11, MRPL19, MRPL21, MRPL23, MRPL34, MRPL43,
MRPL54, MRPS10, MSL1, MT1X, MT2A, NARS2, NCKIPSD, NDUFS5, NELFCD, NEMP1, NLRP2, NLRP7, NME1, NMRAL1, NMRK1, NOL6, NOMO1, NOMO2, NOMO3, NQO2, NSA2, NSUN2, NT5C3B, NUP85, ORMDL1,
PAX8, PEX6, PEX7, PILRB, PM20D1, PNMA8A, PPDPF, PPIE, PPIL3, PYROXD1, QRSL1, RBM6, RDH5, RGS11, RHCE, RHD, RPA2, RPL12, RPL28, RPL36A, RPL36AL, RPL9, RPS18, RPS23, RPS26,
RPS26P11, RRP15, SAR1A, SFXN4, SIRAL2, SKIC2, SMIM12, SMIM19, SMN1, SMN2, SPATA20, SPSB2, SRD5A3, SRR, ST7L, STYXL1, SUMF1, SVBP, TAF1B, TAF1C, TAPBPL, THEM4, THNSL2, TIMM10, TIPIN,
TOMM7, TRAPPC4, TRMO, TRPV2, TSFM, TTC3, TTC32, TTC38, TTF2, UFSP2, ULK4, UROS, VPS28, WDR6, WFDC3, XKR9, XRRA1, ZNF266, ZNF561, ZNF562, ZNF670
